chloride transmembrane transport (GO:1902476)
Caenorhabditis elegans, WormEnrichr library Coexpression Predicted GO Biological Process 2018

Set type: genes predicted for the term from their co-expression with genes already linked to it

Genes (200):
mec-1, cab-1, unc-41, kvs-1, nac-3, unc-43, snt-1, egl-10, pde-4, ckk-1, F54C9.7, egl-2, egl-8, cha-1, dop-5, tag-180, grk-2, dyn-1, unc-49, cal-4, dop-2, mod-1, flp-1, flp-7, gpa-3,
jnk-1, snt-7, kin-2, trp-1, odr-10, glr-5, pde-1, tmc-1, lgc-41, lgc-30, lgc-50, slo-2, twk-7, pdfr-1, kcc-2, lgc-57, npr-27, kin-29, sta-1, ubc-21, aex-3, npr-18, avr-14, unc-13, trk-1,
glc-3, hif-1, ser-2, jph-1, qui-1, acr-19, unc-64, mec-9, egl-3, ptl-1, kin-1, lgc-38, snt-5, tom-1, plc-1, M03C11.1, rab-3, pde-3, amt-3, ccb-1, gpcp-1, syd-1, ckr-2, unc-58, saeg-1,
gcy-15, cpna-4, snt-3, unc-14, lgc-46, twk-29, unc-79, olrn-1, lite-1, camt-1, cwp-5, unc-31, tax-6, unc-103, klu-2, aat-5, abts-3, cat-1, gar-2, cmk-1, mgl-2, lgc-58, ser-7, kcnl-2, egl-19,
madd-4, sol-1, aex-6, odr-3, ubc-17, cho-1, npr-3, gbb-1, flp-13, ncx-4, glr-3, avr-15, tpa-1, dop-3, gbb-2, unc-36, egl-23, cpna-5, rga-6, unc-9, tig-2, gpa-2, rimb-1, clip-1, sbt-1,
slo-1, unc-80, flp-12, unc-18, twnk-1, nca-2, cca-1, gar-3, unc-77, unc-10, dyc-1, tbc-16, unc-17, cka-2, bug-1, lgc-56, che-12, rbf-1, unc-7, dkf-2, twk-43, lgc-39, mgl-3, mec-18, snet-1,
trp-2, sad-1, flp-18, F21D12.3, unc-2, ceh-18, klu-1, F10E7.9, twk-17, egl-36, snn-1, frm-3, dgk-1, marc-5, mef-2, npr-16, K09E9.4, npr-28, daf-5, ceh-24, sulp-1, dlk-1, flp-11, unc-47, unc-104,
unc-25, acy-2, tyra-3, eat-4, gcy-28, cdka-1, dop-1, egl-21, nlp-1, gpa-7, ida-1, flp-9, egl-47, sng-1, scd-2, lin-14, snt-4, nlp-14, rab-37, gar-1, tbc-8, daf-37, lron-14, lin-18, gnrr-4
